FLK2 FLT3
Homo sapiens, Institute of Bioinformatics, Enrichment Map gene sets

Genes (12):
ATF1, ATF2, CBL, CEBPA, CREB1, FLT3, GAB2, JUN, LYN, MAPK1, MAPK3, STAT3
